Organism: Rattus norvegicus
Source: Gene Ontology annotations
Aspect: biological process
Further genes annotated only to more specific terms: 803
Evidence codes: IBA biological aspect of ancestor; IEA electronic annotation; ISO sequence orthology

Genes annotated directly (4):
- Myo6 (myosin VI): involved in, ISO
- Pofut2 (protein O-fucosyltransferase 2): involved in, IEA; ISO
- Tmem184a (transmembrane protein 184A): acts upstream of or within, ISO
- Tnf (tumor necrosis factor): involved in, IEA

Genes annotated directly: involved in, IBA (4):
Ica1, Ptprn2, Ptprn, Ica1l

GO term: regulation of secretion
Any process that modulates the frequency, rate or extent of the controlled release of a substance from a cell or a tissue.
Identifier: GO:0051046
Parent terms: is a regulation of transport
Regulates: regulates secretion
Child terms with annotated genes: regulation of peptide secretion (282); regulation of gamma-aminobutyric acid secretion (13); regulation of icosanoid secretion (28); regulation of excretion (9); regulation of saliva secretion (10); positive regulation of secretion (438); negative regulation of secretion (242); regulation of gastric acid secretion (7); regulation of mucus secretion (17); regulation of pancreatic juice secretion (9); regulation of bile acid secretion (5); regulation of lactation (21); regulation of secretion by cell (736)
